Organism: Homo sapiens
Source: miEAA, NPInter mature

microRNAs (18):
hsa-miR-130a-3p, hsa-miR-130b-3p, hsa-miR-152-3p, hsa-miR-15b-5p, hsa-miR-16-1-3p, hsa-miR-195-3p, hsa-miR-199a-5p, hsa-miR-199b-5p, hsa-miR-19b-1-5p, hsa-miR-301a-3p, hsa-miR-301b-3p, hsa-miR-338-3p, hsa-miR-3666, hsa-miR-424-5p, hsa-miR-4295, hsa-miR-454-3p, hsa-miR-497-3p, hsa-miR-503-3p

microRNA set: NONHSAG024245
